# MDA-5 signaling pathway

Organism: Mus musculus
Source: Gene Ontology annotations
Aspect: biological process
Evidence codes: IBA biological aspect of ancestor; IEA electronic annotation; ISO sequence orthology; ISS sequence or structural similarity

The series of molecular signals initiated by the binding of dsRNA from another organism to the cytoplasmic pattern recognition receptor (PRR) MDA-5 (also known as IFIH1). MDA-5 detects RNA synthesized during viral replication or shed by non-viral pathogens, and triggers a signaling pathway to protect the host against infection, for example by inducing the expression of cytokines.

Genes annotated directly (2):
- Oas3 (2'-5' oligoadenylate synthetase 3): involved in, IEA; ISO
- Ifih1 (interferon induced with helicase C domain 1): involved in, ISS; IBA; IEA; ISO

Identifier: GO:0039530
Synonyms: IFIH1 signaling pathway; MDA-5 signalling pathway; melanoma differentiation-associated gene 5 signaling pathway
Parent terms: is a cytoplasmic pattern recognition receptor signaling pathway
